Organism: Homo sapiens
Source: Harmonizome dataset Phosphosite Textmining Biological Term Annotations
Set type: biological term
Association: protein-biological term associations by occurrence of biological term in abstracts of publications describing phosphosite on protein
Measurement: association by text-mining

Genes (62):
- AKT1 (AKT serine/threonine kinase 1)
- ATF2 (activating transcription factor 2)
- ATM (ATM serine/threonine kinase)
- BAD (BCL2 associated agonist of cell death)
- CDC25A (cell division cycle 25A)
- CDC25B (cell division cycle 25B)
- CDC25C (cell division cycle 25C)
- CDK1 (cyclin dependent kinase 1)
- CDKN1A (cyclin dependent kinase inhibitor 1A)
- CEP164 (centrosomal protein 164)
- CHEK1 (checkpoint kinase 1)
- CHEK2 (checkpoint kinase 2)
- EGFR (epidermal growth factor receptor)
- EIF2AK2 (eukaryotic translation initiation factor 2 alpha kinase 2)
- EIF2AK4 (eukaryotic translation initiation factor 2 alpha kinase 4)
- EIF2S1 (eukaryotic translation initiation factor 2 subunit alpha)
- ELAVL1 (ELAV like RNA binding protein 1)
- ELK1 (ETS transcription factor ELK1)
- ERCC3 (ERCC excision repair 3, TFIIH core complex helicase subunit)
- FYN (FYN proto-oncogene, Src family tyrosine kinase)
- GSK3A (glycogen synthase kinase 3 alpha)
- GSK3B (glycogen synthase kinase 3 beta)
- H2AX (H2A.X variant histone)
- H3-3A (H3.3 histone A)
- H3C1 (H3 clustered histone 1)
- ING1 (inhibitor of growth family member 1)
- JDP2 (Jun dimerization protein 2)
- JUN (Jun proto-oncogene, AP-1 transcription factor subunit)
- LATS2 (large tumor suppressor kinase 2)
- MAP3K11 (mitogen-activated protein kinase kinase kinase 11)
- MAPK1 (mitogen-activated protein kinase 1)
- MAPK12 (mitogen-activated protein kinase 12)
- MAPK14 (mitogen-activated protein kinase 14)
- MAPK3 (mitogen-activated protein kinase 3)
- MAPK8 (mitogen-activated protein kinase 8)
- MC1R (melanocortin 1 receptor)
- MCC (MCC regulator of Wnt signaling pathway)
- NBN (nibrin)
- NIBAN1 (niban apoptosis regulator 1)
- ORC2 (origin recognition complex subunit 2)
- POLH (DNA polymerase eta)
- PRKCA (protein kinase C alpha)
- PRKCB (protein kinase C beta)
- PRKCD (protein kinase C delta)
- RAD9A (RAD9 checkpoint clamp component A)
- RB1 (RB transcriptional corepressor 1)
- RPS6KA1 (ribosomal protein S6 kinase A1)
- RPS6KA5 (ribosomal protein S6 kinase A5)
- RPS6KB1 (ribosomal protein S6 kinase B1)
- SHC1 (SHC adaptor protein 1)
- SMAD2 (SMAD family member 2)
- SMPD1 (sphingomyelin phosphodiesterase 1)
- TAOK1 (TAO kinase 1)
- TAOK3 (TAO kinase 3)
- TBX2 (T-box transcription factor 2)
- TCP1 (t-complex 1)
- TP53 (tumor protein p53)
- TP63 (tumor protein p63)
- UNG (uracil DNA glycosylase)
- VIM (vimentin)
- XPA (XPA, DNA damage recognition and repair factor)
- YWHAG (tyrosine 3-monooxygenase/tryptophan 5-monooxygenase activation protein gamma)

Gene list: ultraviolet
